Thyroxine-Binding Globulin Deficiency
Rattus norvegicus, Rat Genome Database disease ontology annotations

Identifier: DOID:9005007
Parent terms: is a X-linked monogenic disease
Child terms with annotated genes: Inherited Thyroxine-Binding Globulin Deficiency (1)
Evidence codes: ISO sequence orthology

Genes annotated directly (1):
- Serpina7 (serpin family A member 7): ISO from ClinVar
